Organism: Homo sapiens
Source: miEAA, miRPathDB GO Biological process mature

microRNAs (15):
- hsa-let-7b-5p
- hsa-miR-1-3p
- hsa-miR-1294
- hsa-miR-138-5p
- hsa-miR-145-5p
- hsa-miR-181a-5p
- hsa-miR-199a-5p
- hsa-miR-199b-5p
- hsa-miR-200c-3p
- hsa-miR-203a-3p
- hsa-miR-206
- hsa-miR-218-5p
- hsa-miR-222-3p
- hsa-miR-4782-3p
- hsa-miR-9-3p

microRNA set: stem cell development
